neutrophil homeostasis
Canis lupus familiaris, Gene Ontology annotations

The process of regulating the proliferation and elimination of neutrophils such that the total number of neutrophils within a whole or part of an organism is stable over time in the absence of an outside stimulus.

Identifier: GO:0001780
Parent terms: is a leukocyte homeostasis; is a myeloid cell homeostasis
Child terms with annotated genes: neutrophil apoptotic process (1); neutrophil clearance (3)
Aspect: biological process
Evidence codes: IEA electronic annotation

Genes annotated directly (2):
- SH2B3 (SH2B adaptor protein 3): involved in, IEA
- ANXA1 (annexin A1): involved in, IEA

Further genes annotated to more specific terms (3):
HMGB1, XKR8, IL6
